# ERG (ETS transcription factor ERG)

Organism: Homo sapiens
Source: ChEA3, ReMap ChIP-seq library
Content: genes near the strongest ChIP-seq peaks of the factor, merged over experiments

Putative targets (1454):
PPP1R14B, FKBP2, PLCB3, GPR137, VEGFB, DNAJC4, TRPT1, NUDT22, CCDC106, ZNF581, ZNF580, BAD, FIBP, CTSW, CCDC85B, EFEMP2, TRIM41, MIR4638, ZNF784, U2AF2, JUNB, TRIM7, KCNK4, TLCD1, MIDN,
NEK8, MIR5684, MIR4530, CATSPERZ, PLEKHG2, ZFP36, ESRRA, CFL1, CIRBP, SNORD4B, SNORD42A, ANKRD13D, SNORD4A, ATP5F1D, LINC01962, SNORD42B, TRAF4, MUS81, FOSL1, FERMT3, CBARP, RPL23A, ZNRD2, ZNRD2-DT, TRMT112,
PRDX5, FAM89B, ZNF865, PRDX2, GRK2, RAB34, EHBP1L1, LTBP3, FIZ1, CIRBP-AS1, ZNF524, MARK2, SSH3, RNU7-1, KLF16, LINC01977, C12orf57, PTPN6, CBX8, ZNHIT2, SNORD96A, WDR24, UBE2M, MZF1-AS1, ABHD17A,
RNASEH2A, JMJD8, SNORD95, CHMP2A, CCDC88B, CYSRT1, TM7SF2, FBXL16, RNF208, MIR7155, RNF224, SLC34A3, STUB1, MRPL49, ERF, CIC, NDOR1, FAU, TMEM203, CARS2, ING1, FAM174C, MT-TG, MT-ND3, MT-CO3,
MT-TR, MT-ND4L, METRN, MT-ATP6, MT-ND4, TPRN, MT-ATP8, MT-TK, MT-CO2, MT-TD, MT-TS1, MIR6807, PPP1CA, ZBTB7B, MT-CO1, MT-TY, MT-TC, MT-TN, MT-TA, RPS6KB2, PNPLA2, CKS1B, MT-TW, SHC1, HIC1,
MIR4258, MT-TH, MT-TS2, TBC1D10C, MT-TL2, MT-ND2, MT-TM, MT-TQ, MT-ND5, CARNS1, MT-TI, FLAD1, CRACR2B, TUBB4B, MIR212, MT-ND1, MIR132, RPS6KA4, MT-TL1, RACK1, LENEP, RHBDL1, ANTKMT, SNORA52, RPS6KB2-AS1,
NEAT1, STIP1, MT-RNR2, MT-TV, PROCA1, PTPRCAP, OVCA2, PIDD1, RPLP2, MIR661, MT-ND6, GSK3A, RNU6-1238P, MT-TE, MT-CYB, TRIM28, DDA1, ABHD8, RN7SL525P, SQSTM1, MT-RNR1, MT-TF, MGAT4B, ENTPD2, ATL3,
PYGO2, TPD52L2, CD151, CORO1B, MT-TT, MT-TP, NPDC1, MED29, CBX4, ABHD16B, PAF1, MIR6751, RHOT2, MALAT1, ARID3A, MIR1229, REXO1, AP4M1, MCM7, RTN3, ATN1, RHOF, CIMIP2A, RPS16, LINC01089,
P4HB, ARHGDIA, SETD1B, SUPT5H, RAB20, IER2, STX10, KISS1R, RNU6-1306P, RAD9A, UBC, HAGHL, LTC4S, CCDC78, ENO3, HSP90AB1, PFN1, STPG3, ZBTB45, SYVN1, NELFB, STPG3-AS1, MIR6737, MIR1237, KCNK7,
SCAMP4, ELP5, GABARAP, MIR5188, CNPY4, ADAT3, TAF6, PBXIP1, CTDNEP1, MAP3K11, PHF23, ANXA2R, MZF1, PCNX3, CREB3L4, MOGS, MIR106B, CRTC2, MIR93, MIR25, SAPCD2, COX8A, EPN1, R3HDM4, SLC39A1,
MRPL53, MIR4647, SERTAD1, C11orf98, CSKMT, CABP4, SNORA57, FUT7, WBP1, CNIH2, MIR612, GPR152, PER1, MIR6088, SIPA1, HES1, MIR200CHG, HNRNPL, INTS5, BAHCC1, ALYREF, PPM1N, ZNF837, MIR4690, DPH1,
TMEM134, CLCF1, AGRN, INO80B-WBP1, INO80B, ACTB, MIR200C, ANAPC11, GANAB, RPS5, MIR4754, ARHGAP45, ABCA7, SSNA1, SLC35B2, YIF1A, PPP1R35, ANAPC2, UQCC3, COPS6, CNN2, MIR4740, RTN2, NPB, SCYL1,
RAB1B, RNU6-45P, MIR3960, CDK9, ERCC1, MBLAC1, MIR141, GADD45B, HOXA10-AS, MIR196B, ANO8, GTPBP3, HOXA9, OTUB1, SLC25A11, LBHD1, ISG15, CHKA, RNF167, PRR7-AS1, C11orf68, SPINDOC, FOSB, HES4, EML3,
DRAP1, PRR7, ROM1, MIR4489, GPAA1, AIP, TMEM151A, TOR4A, ABCA2, MAN2A2, SLC33A2, SLC16A3, RNU6-2, H2AX, MIR6847, TMEM259, DVL2, UCKL1, MAFG, MILIP, IRS2, B3GAT3, VASP, EXOSC4, NAA40,
PCYT2, SRRT, GPT, HOXA10, DBN1, FRMD8, DOP1B, SIRT7, ESYT1, ZC3H10, LINC01971, CYC1, MTA2, MAP4K2, LINC02908, TTC31, DCST1-AS1, SH2D3C, MAF1, DCST2, RN7SL215P, DCST1, ZNF512B, MIR6875, TMUB1,
MEN1, CCDC142, ZNF579, SLC19A1, TRIP6, RPL41, FPGS, PPP1R9B, NAT14, UCKL1-AS1, VAMP2, ATF4, VPS28, JSRP1, AGAP3, OAZ1, POLR2L, MIR6787, MIR6883, ADAM15, FASTK, MRPL34, RCOR2, TBC1D17, MCAT,
UAP1L1, SLCO4A1, EFNA2, RTN4RL1, TSPAN4, MIR6893, SLC39A4, RPS19BP1, WDR90, ZNF598, NPW, SLC25A22, HOXA11-AS, HMBS, TONSL-AS1, SLC25A45, C2CD2L, HOXA11, HOXA7, SSC5D, MLLT10, ABHD14A-ACY1, ACY1, ABHD14B, CCDC9,
PNKP, SKIDA1, ZNF628, AKT1S1, PTTG1IP, C20orf181, PCBP4, PMVK, ZNF3, TSPO, RN7SL219P, PDLIM7, JTB, C9orf50, CPSF1, UBXN1, RNF225, CDC42BPG, ACTG1, PANO1, LINC01970, KDM6B, CLDN7, NHERF2, ANKRD13B,
MAPK11, ZNF213-AS1, ZNF213, MIR23A, WDR97, HMGA1, SCARNA12, TONSL, MIR6752, RECQL4, MACROD1, MIR27A, LRRC14, MIR24-2, ZCWPW1, MINCR, SYNGR3, B4GAT1, SHARPIN, LINC01775, BRMS1, GFER, NOXO1, PSD, CCDC57,
RNA5SP473, NRL, MEPCE, RAC3, ENO2, SF1, DCAF11, ZNF497, DDIT4-AS1, IGFLR1, PSENEN, GIT1, U2AF1L4, EIF4A1, RN7SKP239, TUT1, FBXL15, SERTAD3, KLC2, RTKN, DCXR, DDIT4, NANOS3, SCN1B, ABHD14A,
TRIB3, NFKBIE, BAIAP2-DT, RIN1, BAIAP2, MIR6835, DIDO1, GID8, CDK5, MKNK2, SNORA48, SPAG7, PRR19, SLC4A2, RNU6-993P, FITM1, LIN37, SDF2L1, RAD23A, SPRED2, KAZALD1, CD248, POLD4, PSME1, MIR4653,
RPL13A, ZNF526, FBXL19, FBXL19-AS1, EHD1, DEDD2, SPACDR, MIR301B, VGF, EGFL7, MAPK12, NR2F6, MIR130B, SNORD32A, RPS11, ID1, ZNF696, CALR, MIR6515, SNORD33, HOXA3, SNORD34, PPP1R27, SNORD35A, PPP1R16A,
TRIM52, STMN3, ATXN7L3, TBL3, RTEL1, LINC02560, TRIM52-AS1, MIR126, SAMD10, RARA-AS1, SNORD10, MIR3193, SNORD35B, MIR6782, FOXH1, FLT3LG, LMNB2, PIEZO1, NUDT8, AP1S1, NTMT1, TMEM88, PAFAH1B3, CENPX, ZFTA,
FES, EMC9, MCRIP1, LRRC45, CBR3, HEXIM1, SNORA67, MIR6864, CXXC5-AS1, ZNF584, OCEL1, PIM3, RTEL1-TNFRSF6B, SURF2, LRRC25, SURF1, HOXA6, HPN, THOC6, PUSL1, HCFC1R1, PYCR1, SSBP4, BLOC1S4, MIR6865,
FSCN2, ACAP3, MYO1C, PIH1D1, ALDH16A1, SNORD36C, RHPN1-AS1, RHPN1, PRPF6, SNORD36A, USHBP1, SNORD36B, ARRDC1-AS1, MIR192, SNORD24, EHMT1, SAMD11, ASIC3, PEAK3, CLDN6, PHB2, MRPL20, RPL7A, MIR194-2, CD68,
MED22, MRFAP1L1, KIFC2, MIR150, DENND4B, EFNA4, ZFTRAF1, UFSP1, TOP1MT, EMG1, FARSA, PTOV1-AS2, GLI4, DPAGT1, MIR647, ANKLE1, MIR6727, PLXNB2, SENP3-EIF4A1, MIR7703, NOL3, CATSPERH, MRGBP, VPS51, RN7SL596P,
ARRDC1, MIR6821, RN7SL657P, NACC1, SAMD1, C19orf67, PTK6, GALE, PRX, SENP3, GP1BA, LFNG, CYB5D1, C19orf73, TRIM8, PPFIA3, TRMT1, MIR1914, TNFRSF12A, ITGB2-AS1, MIR4648, TMEM129, TACC3, RFNG, TMEM179B,
GPS1, PITPNM1, ITGB2, MAFK, IRF2BP1, PLAAT3, AGPAT2, SNORD118, BBC3, MIR194-2HG, MATCAP1, S100P, RELA, ORAI2, SRMS, HOTTIP, RNF151, CXXC5, OGFR, FNDC11, NAB2, TMEM210, MYADML2, CCND1, PIK3R2,
LYPLA2, PERM1, MAN1B1-DT, SFXN3, PDZD7, CSNK1D, TMEM107, MARCHF9, RNU6-927P, MAN1B1, MIR4321, RNF31, SMIM29, OGFR-AS1, MIR6748, HSF4, PPP1R13L, NEMP1, PA2G4, TMEM223, AR, FARSA-AS1, CPTP, INTS11, LINC02481,
REX1BD, POLR1G, RPL29, CDK4, PSME2, CDT1, RINL, FCGRT, MIR6514, MIR6849, GADD45GIP1, CBX2, MRPL58, ATRIP, HOXA13, SNORD3J, LINC01547, MIR1234, SLC12A9-AS1, BABAM1, SLX9, SNX32, CCNL2, AMH, ORAI3,
TAS1R3, LIN7B, CUEDC2, SELENON, NDUFV1, TNFSF13, GRIN3B, LTBP4, SNORA78, HDAC10, TMEM151B, TAF6L, GAPDH, NDUFV1-DT, CTDSP1, BICDL2, PDE4A, TSC2, MIR1199, SNHG9, MRPL28, RN7SL346P, UNC45A, MHENCR, RPS2,
MPDU1, LRRC26, TMC8, HNRNPF, GMEB2, TMC6, TCEA2, SOX18, NTHL1, PIGO, LRRC24, GDPGP1, DOK3, LBX2-AS1, SAMD14, CIB1, MIR4749, MIR5787, RENBP, ARHGEF1, MISP3, CDK2AP2, TBX10, DUS1L, MSMP,
TPGS1, ECH1, MIR3621, LBX2, MIR324, BEST2, CLDN9, CCDC51, RNU2-23P, APC2, TMA7, SH2B3, CDC37, MIR26B, MIR642A, SNORA70, RPL18, CDC25B, RNU6-220P, SPHK2, MNT, MIR3189, CENPB, HOXA5, SLC25A25,
NAIF1, ANKRD65, SLC17A9, AXIN1, MIR4750, DYNLT4, GIPR, MIR4505, DNAJC5, UBTF, BTBD19, ABCB8, HSPB6, ZBTB46, PROSER3, TIGD3, DHPS, LRFN4, ZNF205, GRAMD1A, TRADD, MIR6750, UBA52, RPS15, SOCS3,
RASGRP2, RAB13, GNAI2, TUBGCP6, KMT2B, MIR181C, FBXL8, GLB1L, STK16, FBXW9, CCDC116, MIR181D, MIR6808, LTO1, NAA10, EXOC3L1, ARHGAP4, TNK2-AS1, NRARP, SNORA64, SLBP, ATG9B, INTS1, AGAP2, LINC01730,
RGP1, GBA2, FKBP5, FURIN, NSD3, PRKCD, PTOV1-AS1, MIR6726, RNU6-384P, ISOC2, SOX4, SWSAP1, DENND3, CEND1, TMEM278, STOML2, DEAF1, MRPL12, C8orf82, ABALON, RN7SL12P, LINGO3, LAMTOR4, LRRN4CL, VPS11,
LINC00336, A1BG, MIR1181, SLC17A7, ZNF467, SNX33, SNORA10, TREX1, CBR3-AS1, SH3BP2, PCGF1, NOTCH1, SLC2A4, NOC2L, PTOV1, NALT1, MIR4674, CIAO3, KLHL17, PLK3, CCDC107, E2F4, H3C12, H2AC17, ZBTB35,
NR1D1, H2BC17, NHERF1, LINC00677, MIR3615, NRSN2-AS1, TAFAZZIN, RNF181, BCL3, SGCA, OPLAH, CD79A, PLEKHN1, TNFAIP2, MCRIP2, COL9A3, SP6, NDUFAF8, FSCN1, SACK1E, TEPSIN, PLEC, IMP3, TRIM47, NOS3,
NR4A1, MIR6749, LYL1, DNASE1L1, MIR3188, SETD1A, IRF2BPL, DPF2, PACS1, PYGM, BCL2L1, PLCD3, LETM2, USE1, SYT5, NAXD, MIR146B, ALG3, TEDC1, METTL26, EEF1AKMT4-ECE2, HEXIM2, SSPOP, MIR5695, BCOR,
INF2, SLCO4A1-AS1, TMUB2, SYTL1, JUND, QPCTL, CRIP1, SPTBN2, POLR2G, SNRPD2, SKI, YDJC, ARMC7, ASB16-AS1, SEMA4B, NRSN2, TUBA4B, BIK, SYCE2, PPIL2, C19orf25, MSL1, ANKRD10, EPOR, NOTUM,
MIR1915HG, PEDS1-UBE2V1, USP39, ZBTB7A, DBP, PEDS1, STRN4, DAZAP1, DDX41, NAT16, ACBD4, SPEF1, MIR939, TMEM150A, DUSP6, H4C13, GAL3ST3, FKRP, ELK4, EXOC3L4, SF3B2, DLG4, DVL1, FFAR2, CD63,
EFNA3, HDDC3, PGP, APRT, LINC01770, CD7, E2F3, JMJD6, METTL23, H3C11, ZFPL1, TRIP10, MMP25, CDCA5, PRRG2, MIR1915, TNRC18, NXF1, VWA1, RAPGEF3, GPR108, BMI1, WDR83OS, SCO2, MIR3190,
CASTOR1, STOML1, SHKBP1, TSPAN31, HSD17B1, PML, SLC29A2, BRICD5, MIR6786, GAMT, HES7, SIGIRR, RNU6-362P, TLX2, GALR3, SIT1, RPL10, BORCS6, ZNF517, TXNIP, F12, ST6GALNAC4, PWWP2B, KMT5A, DAND5,
HM13-AS1, C19orf33, SELENOS, ZMYND19, TMEM145, HSPB1, CYTH2, SURF4, RASSF1-AS1, MIR6791, RN7SL836P, RNU7-26P, STK40, MIR4669, KCNH2, MYH9, CATSPER1, PEX12, SCRN2, CHSY1, DAZAP2, AP2B1, IL40, TOR1A, STKLD1,
WBP2, TUSC2, CYBC1, ANKZF1, KCTD2, NCAPH2, ACHE, ATG9A, CISH, PITHD1, MAPKAPK3, EML2, P2RY11, TMEM198, TSEN54, MAP2K7, CHPF, SNORD105B, NDUFB10, TNK2, ELOA-AS1, STXBP2, MIR4673, KXD1, SNORD105,
FASN, RCE1, PPAN, AP2S1, HCFC1-AS1, CD72, LMF2, PPAN-P2RY11, RNF126, RN7SL236P, RASAL3, MYPOP, CASKIN2, SLC25A10, BAK1, CYP27B1, MIR8085, SURF6, NDUFS7, FANCG, RNU4-39P, EGR1, ASB6, SH2D3A, ZNF672,
SIX5, HCFC1, GRK6, DISP2, ATG2A, PRCD, VAMP5, A1BG-AS1, MIR4710, RBM14, E4F1, TYMP, RBM14-RBM4, PTMS, DMPK, FBXL18, PHGR1, PCP2, PLPPR2, STX5, SLC35E1, TBC1D24, EPHA2, MAP3K6, RASSF1,
MRPL24, PPP2R5B, CLIC3, CST6, ZMYND10-AS1, TMEM187, ZNF692, ZDHHC5, PET100, NARF, TRMT61A, XAB2, TMEM204, EML2-AS1, ARL16, RBCK1, WDR83, PLA2G15, MAN2B1, RANGAP1, MLF2, ZNF668, IFFO1, ZNF646, RPL8,
SNORD7, ZBTB6, SNUPN, GALK1, HGS, PDE9A, EEF1G, PFN3, NFKB2, YBX2, ZNF385A, MIR1224, TGFBR3L, TBC1D14, SLC1A5, CLDN15, RALGDS, MIR6797, WDR74, RNU2-2, ST6GALNAC6, UBE2J2, YWHAZ, RSPH1, PPDPF,
MIR6850, PLEKHJ1, SNORD41, EIF1AD, FOS, CAMK2N2, BANF1, SPACA4, NAGLU, MIR3186, PAXX, FAM174B, GPS2, LINC02482, SLC37A1, ID3, MIR330, PGS1, OST4, TGFB1I1, RCN3, RGS14, POLR2E, SCNN1D, SAE1,
CAPNS1, CRK, LINC01816, PIP5KL1, RPS27, TMEM91, ZBTB26, LINC01786, DM1-AS, ABCB6, ZNF629, MLST8, PSMA7, LLGL2, EIF5A, H4C5, RDH5, PDIK1L, RPL19, MIR425, IRF3, BCL2L12, ZC3H4, FAAP20, NDUFAF3,
CIMAP1B, RNA5SP383, SS18L1, LRRC23, CCM2, RN7SL619P, MIR191, DNAAF3, MIR4658, POLR2I, SPSB2, ABHD15, HOXB8, AURKAIP1, TMEM80, CKB, SEPTIN1, SLC29A1, PRMT1, MIEF1, STK11, CYGB, SNAPC4, SPATA2L, ACY3,
H1-5, TPI1, ACADVL, SF3A2, WDR18, HOXB6, CACNB1, ACD, HOXB3, PARD6A, RN7SL838P, AP5S1, NOSIP, WIZ, H4C2, RNU6-118P, PLOD3, CCDC87, LMAN2, CANT1, SNHG30, SNAPC2, FSTL3, ZNF48, ZNHIT1,
POLRMT, COMMD3-BMI1, CCS, EEF1AKMT3, MIR6829, ANO9, OSM, HYAL2, GDF15, MIR1470, GIPC1, ANGPTL6, MLXIP, TMEM250, MIR193A, DMWD, FOXA3, TECPR1, MGAT1, TRGV9, MRPS23, C19orf48P, PPM1M, ISG20L2, PRCC,
C2orf68, BRI3, HMGN1, RPL3L, TTC6, OVOL1-AS1, H2BC8, FOXA1, METTL25B, FGF22, H2AC8, MYL6B, H4C1, GCAT, MIR6789, OVOL1, MFSD11, TGFB1, CDC25C, CDC34, ANKRD34A, POLR3GL, SOX15, SYMPK, COMMD3,
USP20, SNORA71E, SNHG11, GNB2, IRF2BP2, H2BC7, CSNK1G2, PRR12, COASY, GNG8, HOXA4, H2AC7, DALRD3, NTN3, FGR, PPP4C, PARP16, RNU5B-1, SNORD88C, TFAP4, BCL7B, LINC00963, RN7SL22P, TBCB, GLTP,
MBP, CHMP6, LINC01220, CCDC9B, DRC10, TPCN1, SLC49A3, EXD3, C9orf78, EPS8L2, PTGIR, PCOLCE-AS1, MIR636, HEXD-IT1, OGFOD2, HYOU1, NOXA1, KCNJ14, ZMYND10, EMD, H3C1, SNORA60, LRRC46, AGBL5-IT1, INAFM1,
MXRA7, EMILIN1, KDM3B, MRPL10, ALOXE3, ZFP41, DPM2, CDC42EP2, HRH3, TRAPPC14, CASKIN1, ELMO3, DENND6B, IRF9, BTBD2, LINC02870, ZNF217, NDUFA2, RNU5E-6P, MIR3655, SNORD88A, SNORD88B, GREP1, TNNI3, H3C4,
PKN1, GEMIN7, ATP2A3, NFATC1
